# decreased memory t cell number

Organism: Mus musculus (genes given as human orthologs)
Source: Harmonizome dataset MPO Gene-Phenotype Associations
Set type: phenotype
Association: gene-phenotype associations from phenotyping studies of knockout mice
Measurement: association by various assays depending on phenotype

reduction in the number of distinctly differentiated long-lived T cells that have the phenotype CD45RO-positive and CD127-positive (Mammalian Phenotype Ontology, MP_0008050)

Genes (27):
- ARL4D (ARF like GTPase 4D)
- BATF3 (basic leucine zipper ATF-like transcription factor 3)
- BCL2L1 (BCL2 like 1)
- BCL6B (BCL6B transcription repressor)
- CARD11 (caspase recruitment domain family member 11)
- CORO1A (coronin 1A)
- CYBC1 (cytochrome b-245 chaperone 1)
- EOMES (eomesodermin)
- ETS1 (ETS proto-oncogene 1, transcription factor)
- GCLC (glutamate-cysteine ligase catalytic subunit)
- IL15 (interleukin 15)
- IL15RA (interleukin 15 receptor subunit alpha)
- IL2RB (interleukin 2 receptor subunit beta)
- IL7R (interleukin 7 receptor)
- KAZN (kazrin, periplakin interacting protein)
- KMT5B (lysine methyltransferase 5B)
- MYC (MYC proto-oncogene, bHLH transcription factor)
- NCR1 (natural cytotoxicity triggering receptor 1)
- NFKB1 (nuclear factor kappa B subunit 1)
- NFKBIA (NFKB inhibitor alpha)
- PSMB11 (proteasome subunit beta 11)
- RBBP7 (RB binding protein 7, chromatin remodeling factor)
- RRAS2 (RAS related 2)
- SETMAR (SET and mariner transposase domain methyltransferase)
- TBX21 (T-box transcription factor 21)
- TNFSF13B (TNF superfamily member 13b)
- ZNF335 (zinc finger protein 335)

Link: http://www.informatics.jax.org/searches/Phat.cgi?id=MP:0008050
